monooxygenase activity
Mus musculus, Gene Ontology annotations

Catalysis of the incorporation of one atom of molecular oxygen (O2) into the substrate and the reduction of the other atom of O2 to water.

Identifier: GO:0004497
Parent terms: is a oxidoreductase activity
Child terms with annotated genes: coumarin 7-hydroxylase activity (4); arachidonate monooxygenase activity (49); steroid hydroxylase activity (48); retinoic acid 4-hydroxylase activity (24); oxidoreductase activity, acting on paired donors, with incorporation or reduction of molecular oxygen, NAD(P)H as one donor, and incorporation of one atom of oxygen (49); oxidoreductase activity, acting on paired donors, with incorporation or reduction of molecular oxygen, reduced flavin or flavoprotein as one donor, and incorporation of one atom of oxygen (93); oxidoreductase activity, acting on paired donors, with incorporation or reduction of molecular oxygen, reduced iron-sulfur protein as one donor, and incorporation of one atom of oxygen (18); oxidoreductase activity, acting on paired donors, with incorporation or reduction of molecular oxygen, reduced pteridine as one donor, and incorporation of one atom of oxygen (7); oxidoreductase activity, acting on paired donors, with incorporation or reduction of molecular oxygen, reduced ascorbate as one donor, and incorporation of one atom of oxygen (4); oxidoreductase activity, acting on paired donors, with incorporation or reduction of molecular oxygen, another compound as one donor, and incorporation of one atom of oxygen (9); limonene monooxygenase activity (5); deoxyhypusine monooxygenase activity (1); inositol oxygenase activity (1); all-trans retinoic acid 18-hydroxylase activity (3); secalciferol 1-monooxygenase activity (1); linoleic acid epoxygenase activity (11); 20-hydroxy-leukotriene B4 omega oxidase activity (1); 20-aldehyde-leukotriene B4 20-monooxygenase activity (1)
Aspect: molecular function
Evidence codes: IBA biological aspect of ancestor; IDA direct assay; IEA electronic annotation; IMP mutant phenotype; ISO sequence orthology; ISS sequence or structural similarity; TAS traceable author statement

Genes annotated directly (18):
- Cyp1a1 (cytochrome P450, family 1, subfamily a, polypeptide 1): enables, IDA PMID:14642533; IEA; ISO
- Cyp1b1 (cytochrome P450, family 1, subfamily b, polypeptide 1): enables, IDA PMID:15258110; IDA PMID:23821647; IEA; ISO
- Cyp26a1 (cytochrome P450, family 26, subfamily a, polypeptide 1): enables, IEA; IBA
- Cyp26b1 (cytochrome P450, family 26, subfamily b, polypeptide 1): enables, IEA; IBA
- Cyp26c1 (cytochrome P450, family 26, subfamily c, polypeptide 1): enables, IEA; IBA
- Cyp2e1 (cytochrome P450, family 2, subfamily e, polypeptide 1): enables, IDA PMID:14642533; IEA; ISO
- Cyp3a11 (cytochrome P450, family 3, subfamily a, polypeptide 11): enables, IDA PMID:14642533; IEA; ISO
- Cyp3a13 (cytochrome P450, family 3, subfamily a, polypeptide 13): enables, IEA; ISS; ISO
- Cyp4a10 (cytochrome P450, family 4, subfamily a, polypeptide 10): enables, TAS PMID:8031839; IEA
- Cyp4a12a (cytochrome P450, family 4, subfamily a, polypeptide 12a): enables, IEA; ISS; ISO
- Fmo1 (flavin containing monooxygenase 1): enables, IMP PMID:19262426; ISO; IEA; ISO PMID:19262426
- Fmo2 (flavin containing monooxygenase 2): enables, IDA PMID:11835629
- Fmo4 (flavin containing monooxygenase 4): enables, ISS; IEA; ISO
- Fmo5 (flavin containing monooxygenase 5): enables, ISS; IEA; ISO
- Foxred2 (FAD-dependent oxidoreductase domain containing 2): enables, IBA
- Mical1 (microtubule associated monooxygenase, calponin and LIM domain containing 1): enables, IMP PMID:16275926; ISO
- Mical2 (microtubule associated monooxygenase, calponin and LIM domain containing 2): enables, ISO
- Ndufs7 (NADH:ubiquinone oxidoreductase core subunit S7): enables, ISO

Genes annotated directly: enables, IEA (67):
Coq6 Coq7 Cyp11a1 Cyp11b1 Cyp11b2 Cyp17a1 Cyp19a1 Cyp20a1 Cyp21a1 Cyp24a1 Cyp27a1 Cyp27b1 Cyp2a12 Cyp2a22 Cyp2a4 Cyp2a5 Cyp2ab1 Cyp2c55 Cyp2c70 Cyp2g1 Cyp2j11 Cyp2j12 Cyp2j13 Cyp2j5 Cyp2j6
Cyp2j7 Cyp2j8 Cyp2j9 Cyp2r1 Cyp2t4 Cyp2u1 Cyp2w1 Cyp39a1 Cyp3a25 Cyp3a44 Cyp3a57 Cyp3a59 Cyp46a1 Cyp4a14 Cyp4a29 Cyp4a30b Cyp4a31 Cyp4a32 Cyp4b1 Cyp4f13 Cyp4f14 Cyp4f15 Cyp4f16 Cyp4f17 Cyp4f18
Cyp4f37 Cyp4f40 Cyp4v3 Cyp4x1 Cyp51 Cyp7a1 Cyp7b1 Cyp8b1 Dbh Moxd1 Moxd2 Pah Pam Ptgis Tbxas1 Tph1 Tph2

Genes annotated directly: enables, IEA; ISO (36):
- Cyp1a2 (cytochrome P450, family 1, subfamily a, polypeptide 2)
- Cyp2b10 (cytochrome P450, family 2, subfamily b, polypeptide 10)
- Cyp2b13 (cytochrome P450, family 2, subfamily b, polypeptide 13)
- Cyp2b19 (cytochrome P450, family 2, subfamily b, polypeptide 19)
- Cyp2b23 (cytochrome P450, family 2, subfamily b, polypeptide 23)
- Cyp2b9 (cytochrome P450, family 2, subfamily b, polypeptide 9)
- Cyp2c23 (cytochrome P450, family 2, subfamily c, polypeptide 23)
- Cyp2c29 (cytochrome P450, family 2, subfamily c, polypeptide 29)
- Cyp2c37 (cytochrome P450, family 2. subfamily c, polypeptide 37)
- Cyp2c38 (cytochrome P450, family 2, subfamily c, polypeptide 38)
- Cyp2c39 (cytochrome P450, family 2, subfamily c, polypeptide 39)
- Cyp2c40 (cytochrome P450, family 2, subfamily c, polypeptide 40)
- Cyp2c50 (cytochrome P450, family 2, subfamily c, polypeptide 50)
- Cyp2c54 (cytochrome P450, family 2, subfamily c, polypeptide 54)
- Cyp2c65 (cytochrome P450, family 2, subfamily c, polypeptide 65)
- Cyp2c66 (cytochrome P450, family 2, subfamily c, polypeptide 66)
- Cyp2c67 (cytochrome P450, family 2, subfamily c, polypeptide 67)
- Cyp2c68 (cytochrome P450, family 2, subfamily c, polypeptide 68)
- Cyp2c69 (cytochrome P450, family 2, subfamily c, polypeptide 69)
- Cyp2d10 (cytochrome P450, family 2, subfamily d, polypeptide 10)
- Cyp2d11 (cytochrome P450, family 2, subfamily d, polypeptide 11)
- Cyp2d12 (cytochrome P450, family 2, subfamily d, polypeptide 12)
- Cyp2d22 (cytochrome P450, family 2, subfamily d, polypeptide 22)
- Cyp2d26 (cytochrome P450, family 2, subfamily d, polypeptide 26)
- Cyp2d34 (cytochrome P450, family 2, subfamily d, polypeptide 34)
- Cyp2d40 (cytochrome P450, family 2, subfamily d, polypeptide 40)
- Cyp2d9 (cytochrome P450, family 2, subfamily d, polypeptide 9)
- Cyp2f2 (cytochrome P450, family 2, subfamily f, polypeptide 2)
- Cyp2s1 (cytochrome P450, family 2, subfamily s, polypeptide 1)
- Cyp3a16 (cytochrome P450, family 3, subfamily a, polypeptide 16)
- Cyp3a41a (cytochrome P450, family 3, subfamily a, polypeptide 41A)
- Cyp4a12b (cytochrome P450, family 4, subfamily a, polypeptide 12B)
- Cyp4f39 (cytochrome P450, family 4, subfamily f, polypeptide 39)
- Jmjd7 (jumonji domain containing 7)
- Osgin1 (oxidative stress induced growth inhibitor 1)
- Th (tyrosine hydroxylase)

Further genes annotated to more specific terms (38):
Agmo, Ahr, Akr1c12, Akr1c13, Akr1c14, Akr1c18, Akr1c19, Akr1c20, Akr1c21, Akr1c6, Akr1cl, Akr1d1, Ch25h, Cmah, Degs2, Dohh, Fa2h, Faxdc2, Fdx1, Fmo13, Fmo3, Fmo6, Fmo9, Gm4847, Hmox1,
Hmox2, Kmo, Mical3, Miox, Msmo1, Nos1, Nos2, Nos3, Pcbd1, Pcbd2, Sqle, Tyr, Tyrp1
